Organism: Mus musculus
Source: Alliance of Genome Resources curated wild-type expression
Aspect: anatomical structure

Genes expressed here (96):
- Acp2 (acid phosphatase 2, lysosomal): (TS28, RNA in situ) PMID:1506664
- Adcy1 (adenylate cyclase 1): (TS28, RNA in situ) PMID:15844169
- Aif1 (allograft inflammatory factor 1): (TS28, immunohistochemistry) PMID:26961959
- Aldh1a1 (aldehyde dehydrogenase family 1, subfamily A1): (TS28, RNA in situ) PMID:11744377
- Arf1 (ARF GTPase 1): (TS28, western) PMID:38227057
- Arf2 (ARF GTPase 2): (TS28, western) PMID:38227057
- Arf3 (ARF GTPase 3): (TS28, western) PMID:38227057
- Arhgap10 (Rho GTPase activating protein 10): (TS28, RT-PCR) PMID:33482876; (TS28, RNA in situ) PMID:33482876
- Atxn7 (ataxin 7): (TS28, immunohistochemistry) PMID:12039035
- Auts2 (autism susceptibility candidate 2): (TS28, RNA in situ) PMID:19948250
- Bsg (basigin): (TS28, RNA in situ) PMID:9572580
- Btg2 (BTG anti-proliferation factor 2): (TS28, RNA in situ) PMID:18195048
- Cadps2 (Ca2+-dependent activator protein for secretion 2): (TS28, immunohistochemistry) PMID:16506193
- Casp3 (caspase 3): (TS28, immunohistochemistry) PMID:26961959
- Cdnf (cerebral dopamine neurotrophic factor): (TS27, immunohistochemistry) PMID:17611540; (TS27, RNA in situ) PMID:17611540; 2 more
- Celrr (cerebellum expressed regulatory RNA): (TS28, knock-in reporter) PMID:26034286
- Cul5 (cullin 5): (TS26, knock-in reporter) PMID:30269386; (TS28, knock-in reporter) PMID:30269386; 1 more
- Cygb (cytoglobin): (TS28, RNA in situ) PMID:16899760
- Dag1 (dystroglycan 1): (TS28, immunohistochemistry) PMID:15351499
- Dlg4 (discs large MAGUK scaffold protein 4): (TS28, western) PMID:34799629
- Dmrtb1 (DMRT-like family B with proline-rich C-terminal, 1): (TS28, RNA in situ) PMID:41630050; (TS26, RNA in situ) PMID:41630050
- Elfn1 (leucine rich repeat and fibronectin type III, extracellular 1): (TS28, immunohistochemistry) PMID:25047565
- Elmo1 (engulfment and cell motility 1): (TS28, RNA in situ) PMID:31521773
- Elmo2 (engulfment and cell motility 2): (TS28, RNA in situ) PMID:31521773
- En1 (engrailed 1): (TS27, immunohistochemistry) PMID:11312297; (TS27, immunohistochemistry) PMID:19940436; 4 more
- En2 (engrailed 2): (TS27, RNA in situ) PMID:11312297; (TS27, immunohistochemistry) PMID:11312297; 1 more
- Enc1 (ectodermal-neural cortex 1): (TS28, RNA in situ) PMID:28958789
- Epha5 (Eph receptor A5): (TS28, knock-in reporter) PMID:19326470; (TS28, RNA in situ) PMID:9221918; 2 more
- Fktn (fukutin): (TS28, immunohistochemistry) PMID:15351499
- Flt3 (FMS-like tyrosine kinase 3): (TS28, RNA in situ) PMID:7917833
- Foxo1 (forkhead box O1): (TS28, immunohistochemistry) PMID:28213137
- Foxp1 (forkhead box P1): (TS28, immunohistochemistry) PMID:12687690; (TS28, RNA in situ) PMID:12687690
- Foxp2 (forkhead box P2): (TS28, immunohistochemistry) PMID:12687690; (TS28, RNA in situ) PMID:12687690
- Frrs1l (ferric-chelate reductase 1 like): (TS28, knock-in reporter) PMID:27236917
- Gad1 (glutamate decarboxylase 1): (TS26, RNA in situ) PMID:22627282
- Gfap (glial fibrillary acidic protein): (TS28, immunohistochemistry) PMID:28588446
- Gpr50 (G-protein-coupled receptor 50): (TS28, immunohistochemistry) PMID:22860215
- Grn (granulin): (TS28, knock-in reporter) PMID:20737593; (TS28, immunohistochemistry) PMID:20737593
- Hapln4 (hyaluronan and proteoglycan link protein 4): (TS28, RNA in situ) PMID:14550776; (TS28, immunohistochemistry) PMID:14550776
- Jph3 (junctophilin 3): (TS28, RNA in situ) PMID:14559359
- Jph4 (junctophilin 4): (TS28, RNA in situ) PMID:14559359
- Kcnj6 (potassium inwardly-rectifying channel, subfamily J, member 6): (TS28, RNA in situ) PMID:9721208
- Kcnq2 (potassium voltage-gated channel, subfamily Q, member 2): (TS28, RNA in situ) PMID:9666519
- Lingo1 (leucine rich repeat and Ig domain containing 1): (TS27, immunohistochemistry) PMID:18186492; (TS28, immunohistochemistry) PMID:18186492
- Lrrk2 (leucine-rich repeat kinase 2): (TS28, RT-PCR) PMID:20403420
- Lsamp (limbic system-associated membrane protein): (TS28, RNA in situ) PMID:9221918
- Manf (mesencephalic astrocyte-derived neurotrophic factor): (TS27, immunohistochemistry) PMID:18718866; (TS28, RNA in situ) PMID:18718866
- Mecp2 (methyl CpG binding protein 2): (TS28, immunohistochemistry) PMID:36041430; (TS28, RT-PCR) PMID:15780747
- Mef2a (myocyte enhancer factor 2A): (TS28, immunohistochemistry) PMID:9013788
- Mest (mesoderm specific transcript): (TS28, RNA in situ) PMID:28958789
- Naa20 (N(alpha)-acetyltransferase 20, NatB catalytic subunit): (TS26, immunohistochemistry) PMID:22101279
- Naa25 (N(alpha)-acetyltransferase 25, NatB auxiliary subunit): (TS26, immunohistochemistry) PMID:22101279
- Ndn (necdin, MAGE family member): (TS28, immunohistochemistry) PMID:10965153
- Neo1 (neogenin): (TS28, RNA in situ) PMID:23457482
- Neurod1 (neurogenic differentiation 1): (TS28, RNA in situ) PMID:28958789
- Nme1 (NME/NM23 nucleoside diphosphate kinase 1): (TS28, immunohistochemistry) PMID:17033939; (TS27, RNA in situ) PMID:17033939
- Nr4a2 (nuclear receptor subfamily 4, group A, member 2): (TS28, immunohistochemistry) PMID:36041430
- Oprk1 (opioid receptor, kappa 1): (TS26, RNA in situ) PMID:9502813
- Oprm1 (opioid receptor, mu 1): (TS28, RT-PCR) PMID:32381649
- Pcdh1 (protocadherin 1): (TS28, RNA in situ) PMID:18729229
- Pde2a (phosphodiesterase 2A, cGMP-stimulated): (TS28, immunohistochemistry) PMID:19506089
- Plp1 (proteolipid protein (myelin) 1): (TS28, immunohistochemistry) PMID:12966208
- Prkn (parkin RBR E3 ubiquitin protein ligase): (TS27, immunohistochemistry) PMID:15063093; (TS28, immunohistochemistry) PMID:15063093; 2 more
- Prmt8 (protein arginine N-methyltransferase 8): (TS28, immunohistochemistry) PMID:19576965
- Prune1 (prune exopolyphosphatase): (TS27, RNA in situ) PMID:17033939; (TS28, immunohistochemistry) PMID:17033939
- Ptprd (protein tyrosine phosphatase receptor type D): (TS28, immunohistochemistry) PMID:27026654; (TS27, RNA in situ) PMID:27026654
- Rcan1 (regulator of calcineurin 1): (TS28, RNA in situ) PMID:11231093
- Resp18 (regulated endocrine-specific protein 18): (TS28, RT-PCR) PMID:21104147
- Rgma (repulsive guidance molecule family member A): (TS28, RNA in situ) PMID:23457482
- Rgmb (repulsive guidance molecule family member B): (TS28, RNA in situ) PMID:23457482
- Rimkla (ribosomal modification protein rimK-like family member A): (TS28, RNA in situ) PMID:21454531
- Rtn4r (reticulon 4 receptor): (TS28, RNA in situ) PMID:14664809
- Rtn4rl1 (reticulon 4 receptor-like 1): (TS28, RNA in situ) PMID:14664809
- Scg5 (secretogranin V): (TS28, RNA in situ) PMID:7824189
- Scrt1 (scratch family zinc finger 1): (TS27, RNA in situ) PMID:16773660
- Scrt2 (scratch family zinc finger 2): (TS27, RNA in situ) PMID:16773660
- Serpine2 (serine (or cysteine) peptidase inhibitor, clade E, member 2): (TS27, immunohistochemistry) PMID:8306878; (TS27, RNA in situ) PMID:8306878; 1 more
- Sgk1 (serum/glucocorticoid regulated kinase 1): (TS28, RNA in situ) PMID:11335130
- Six3 (sine oculis-related homeobox 3): (TS27, RNA in situ) PMID:15973738; (TS26, RNA in situ) PMID:25579066
- Slc29a4 (solute carrier family 29 (nucleoside transporters), member 4): (TS28, RNA in situ) PMID:17408864
- Slc6a3 (solute carrier family 6 (neurotransmitter transporter, dopamine), member 3): (TS26, RNA in situ) PMID:19515692; (TS28, RNA in situ) PMID:21267068
- Slc6a4 (solute carrier family 6 (neurotransmitter transporter, serotonin), member 4): (TS28, immunohistochemistry) PMID:19625505
- Snca (synuclein, alpha): (TS26, immunohistochemistry) PMID:19885730; (TS27, immunohistochemistry) PMID:19885730; 1 more
- Sv2a (synaptic vesicle glycoprotein 2a): (TS28, immunohistochemistry) PMID:23937191; (TS27, immunohistochemistry) PMID:23937191; 1 more
- Sv2c (synaptic vesicle glycoprotein 2c): (TS28, immunohistochemistry) PMID:23937191
- Syp (synaptophysin): (TS28, western) PMID:34799629
- Tal1 (T cell acute lymphocytic leukemia 1): (TS26, RNA in situ) PMID:22627282
- Tgm2 (transglutaminase 2, C polypeptide): (TS28, western) PMID:15857675
- Th (tyrosine hydroxylase): (TS27, immunohistochemistry) PMID:9697851; (TS27, immunohistochemistry) PMID:18260139; 22 more
- Tnk2 (tyrosine kinase, non-receptor, 2): (TS27, RNA in situ) PMID:16750431; (TS28, RNA in situ) PMID:16750431
- Trim9 (tripartite motif-containing 9): (TS28, western) PMID:20085810
- Unc5c (unc-5 netrin receptor C): (TS28, RNA in situ) PMID:23457482
- Unc5d (unc-5 netrin receptor D): (TS28, RNA in situ) PMID:23457482
- Uri1 (URI1, prefoldin-like chaperone): (TS28, immunohistochemistry) PMID:9878255
- Usp8 (ubiquitin specific peptidase 8): (TS28, immunohistochemistry) PMID:20633544
- Wdr45 (WD repeat domain 45): (TS28, western) PMID:34799629

Further genes annotated to more specific terms (26):
- Klhl1 (kelch-like 1)
- Rspo2 (R-spondin 2)
- Nkx2-9 (NK2 homeobox 9)
- Galnt17 (polypeptide N-acetylgalactosaminyltransferase 17)
- Nwd2 (NACHT and WD repeat domain containing 2)
- Slc17a5 (solute carrier family 17 (anion/sugar transporter), member 5)
- Gpr155 (G protein-coupled receptor 155)
- Gpr26 (G protein-coupled receptor 26)
- Zfhx2 (zinc finger homeobox 2)
- Nwd1 (NACHT and WD repeat domain containing 1)
- Bcat1 (branched chain aminotransferase 1, cytosolic)
- Gfra4 (glial cell line derived neurotrophic factor family receptor alpha 4)
- Tub (TUB bipartite transcription factor)
- Ptpru (protein tyrosine phosphatase receptor type U)
- Rab3c (RAB3C, member RAS oncogene family)
- Med1 (mediator complex subunit 1)
- Strap (serine/threonine kinase receptor associated protein)
- Dlk1 (delta like non-canonical Notch ligand 1)
- Sim1 (single-minded family bHLH transcription factor 1)
- Slc18a2 (solute carrier family 18 (vesicular monoamine), member 2)
- Fam3c (FAM3 metabolism regulating signaling molecule C)
- Atp8a1 (ATPase phospholipid transporting 8A1)
- Lix1 (limb and CNS expressed 1)
- Atxn3 (ataxin 3)
- Adam11 (a disintegrin and metallopeptidase domain 11)
- Pphln1 (periphilin 1)

Structure: substantia nigra
Identifier: EMAPA:35835
Parent terms: part of midbrain
Child terms with annotated genes: substantia nigra pars compacta (38); substantia nigra pars lateralis (2); substantia nigra pars reticulata (11)
